Organism: Homo sapiens
Source: Harmonizome dataset GO Biological Process Annotations
Set type: biological process
Association: gene-biological process associations from curated gene annotations
Measurement: association by literature curation

Genes (17):
- ANK2 (ankyrin 2)
- DSC2 (desmocollin 2)
- JUP (junction plakoglobin)
- ATP2A2 (ATPase sarcoplasmic/endoplasmic reticulum Ca2+ transporting 2)
- CAV3 (caveolin 3)
- RYR2 (ryanodine receptor 2)
- RANGRF (RAN guanine nucleotide release factor)
- NOS1AP (nitric oxide synthase 1 adaptor protein)
- DSG2 (desmoglein 2)
- CAMK2D (calcium/calmodulin dependent protein kinase II delta)
- ANK3 (ankyrin 3)
- CAV1 (caveolin 1)
- GJA5 (gap junction protein alpha 5)
- CTNNA3 (catenin alpha 3)
- RNF207 (ring finger protein 207)
- DSP (desmoplakin)
- PKP2 (plakophilin 2)

Gene set: regulation of cardiac muscle cell action potential
Any process that modulates the frequency, rate or extent of action potential creation, propagation or termination in a cardiac muscle cell. This typically occurs via modulation of the activity or expression of voltage-gated ion channels. (Gene Ontology, GO_0098901)
Link: http://amigo.geneontology.org/amigo/term/GO:0098901
